Organism: Homo sapiens
Source: Enrichr library Rummagene signatures
Set type: gene sets mined from supplementary tables of open-access papers
Resource: https://rummagene.com/

Labelled up (588):
ACADVL, ACIN1, ACOT6, ACTL6A, ADAMTS10, ADAMTS2, ADAMTS7, ADGRG2, ADH1A, ADH1B, ADH1C, ADRA2C, AGAP1, AGER, AGFG2, AJM1, ALOX12, ALOX15B, ALX4, ANKRD11, ANKRD23, ANKRD40, ANKS1A, AP5B1, APBA3,
APOM, ARAP1, ARHGAP33, ARHGAP39, ARID3A, ARL6IP6, ARRDC2, ASCL5, ATF4, ATF7, AXIN1, B3GNT8, B4GALNT4, BAZ1B, BCAR1, BCAT2, BCL6, BCL6B, BCL9L, BICRA, BMP1, BMPR1A, BOP1, BPTF, BRD10,
BRD3, BRD4, BRICD5, BTBD7, C5AR1, CALD1, CAPN15, CARHSP1, CASP8AP2, CATSPERG, CBFB, CC2D1A, CC2D1B, CCDC102A, CCDC142, CCDC146, CCDC159, CCDC18, CCDC66, CCDC9, CCDC93, CDK13, CDK5RAP2, CDT1, CELSR1,
CEP104, CEP131, CEP162, CEP250, CEP295NL, CEP89, CFAP100, CFAP251, CFAP53, CGN, CHD1, CHD9, CHFR, CHST12, CIC, CIZ1, CLASRP, CLCF1, CLCN7, CLDN15, CLK3, CLMN, CLN3, CNOT3, COBL,
COL27A1, COL5A3, CPAP, CPT1B, CR1, CR1L, CREBBP, CREBRF, CROCC, CRYAB, CSPP1, CXXC1, DACT3, DAZAP1, DDIT4, DDRGK1, DDX56, DEK, DENND4B, DFFB, DGAT1, DGKD, DHODH, DHX34, DIDO1,
DMPK, DMWD, DNAH11, DNASE1, DNLZ, DNMT1, DOK7, DOT1L, DPP9, DRC10, DRD4, DVL1, DVL1P1, E2F4, EEF1D, EHMT1, EIF4EBP1, EIF4EBP3, EP300, EPOR, EPPK1, ESRP2, FAM151A, FAM171A1, FAM193A,
FAM50A, FBRSL1, FBXO46, FCHSD2, FGF17, FIBCD1, FLII, FMNL2, FMO2, FOXD1, FOXJ1, FOXN3, FOXO4, FTSJ3, GAB1, GALM, GDPD3, GGCX, GIGYF1, GIT1, GKAP1, GOLGA3, GP1BB, GPER1, GPR108,
GPR35, GPT, GTF2IRD1, GTF2IRD2, GTF2IRD2B, GTF3C5, GUCA1B, H2AC4, H2AC8, HBP1, HDAC10, HDAC4, HDAC5, HEBP2, HEMK1, HIF3A, HIGD1B, HIP1R, HIRIP3, HNRNPH3, HP, HP1BP3, HPR, HRC, HSD17B1,
HSD3B7, HVCN1, HYDIN, IFT140, IGF2, IKBKB, IL18R1, INO80D, INPPL1, INTS6, INVS, IQCE, IRF3, ISYNA1, ITGA10, ITGA11, ITSN2, JADE2, JDP2, JMJD6, JMJD7-PLA2G4B, JMJD8, JUND, KANK2, KANSL1,
KAT2A, KAT6A, KAT6B, KCND1, KCNE4, KCNJ14, KDM4B, KDM6A, KHNYN, KIAA0930, KIF13A, KIF19, KIF1C, KLF15, KLHDC4, KMT2B, KMT2C, KMT2D, KRI1, KSR1, KTN1, KYAT1, LATS1, LATS2, LCAT,
LFNG, LRCH4, LRRC14, LRRC37A, LRRC37A2, LRRC37A3, LRRC37B, LRRC45, LRRC61, LRRN4, LSM14A, LTBP3, LY6G5C, LZTR1, MAMDC4, MAML1, MAP4K1, MAP7, MAP7D1, MAZ, MBD3, MCRIP2, MED13, MED13L, METTL25B,
MGA, MICAL3, MICALL2, MID1IP1, MITF, MKNK2, MLANA, MLLT1, MORC3, MPHOSPH8, MPRIP, MPST, MROH6, MSH6, MSL1, MST1, MST1L, MSX1, MTA1, MUC20, MXD4, MYO18A, MYO9B, MZF1, NANOS1,
NCKAP5L, NCOR1, NCOR2, NDE1, NDOR1, NEXN, NFATC3, NFKB2, NFKBIA, NFYA, NIN, NIPBL, NLRC3, NOL12, NPNT, NR2F1, NUP210L, NUTM2A, NUTM2B, NUTM2D, NUTM2E, NUTM2F, NUTM2G, NWD1, ODAD3,
OGFR, P2RX7, PACS2, PAGR1, PALM3, PAN2, PAPOLA, PARP16, PAXX, PCF11, PCMTD2, PDGFRB, PDS5A, PER1, PEX6, PGAM2, PGAP6, PHC3, PHETA1, PHF1, PHF10, PHF12, PHF2, PHF21A, PHF3,
PHIP, PHLDA3, PHLDB3, PHRF1, PIGP, PKN2, PLA2G4B, PLCG1, PLEKHH3, PLIN4, PLOD1, PLOD3, PLPP4, PLXNA3, PNISR, POGK, POLE, PPFIBP2, PPP1CC, PPP1R14B, PPP1R16A, PPP4R2, PPP4R3A, PRELP, PRIMPOL,
PRKCSH, PRKD2, PRMT2, PROCA1, PRP4K, PRPF38B, PRR12, PRSS53, PSMC3IP, PTPN12, PVRIG, QRICH2, RABL6, RAD52, RADIL, RAF1, RAMAC, RAMACL, RAP1A, RASGRP4, RBBP6, RBM14, RBM14-RBM4, RBM19, RBM33,
RBM6, RCC1, RECQL4, REPIN1, RERE, RESF1, REXO4, RFX1, RGL3, RGS5, RHBDF1, RIPOR3, RNF122, ROCK1, RUFY1, S100A4, SAFB2, SAMD1, SAMD11, SAMHD1, SAV1, SCRIB, SCUBE3, SCX, SETD1A,
SETD2, SFSWAP, SFXN2, SH3PXD2B, SH3TC1, SHOC1, SIPA1L3, SIRAL2, SKI, SLC12A7, SLC22A23, SLC22A3, SLC35E3, SLC35F2, SLC38A2, SLC39A11, SLC4A11, SLC4A9, SLC6A12, SLC6A16, SLC6A9, SMAD4, SMAGP, SMC1A, SMC5,
SMG6, SMTN, SNRNP48, SOX12, SPACDR, SPECC1, SPECC1L, SPEG, SPEN, SPIDR, SPOUT1, SPTBN5, SREK1, SRF, SRPK3, SRRM2, SRRT, SRSF4, ST6GALNAC4, STAG1, STARD10, STK32A, STK38, STXBP4, SUN2,
SWT1, SYNDIG1L, TAF3, TASOR, TBC1D2, TBX15, TBX18, TBX6, TCAP, TCEA3, TCF12, TCF7L1, TCHP, TCOF1, TEX22, TFAP4, TGFB3, TIGD5, TJP3, TLE2, TLR9, TMCC2, TMEM255B, TNFRSF10A, TNFRSF10B,
TNFRSF10C, TNFRSF10D, TNK2, TNRC18, TNRC6C, TNS1, TOB2, TOP1MT, TOP3B, TP53I13, TPM2, TRABD, TRAF2, TRIM11, TRIM62, TRIM8, TRMT61A, TRPV1, TRPV3, TRRAP, TSSK3, TSSK4, TTLL11, TTLL9, TUT4,
U2AF2, UAP1L1, UHRF1, UPF2, USP36, USP54, VCAN, VMAC, VPS54, WDR59, WDR6, WHAMM, WHRN, WIZ, WNK4, WSCD1, XPO1, XRCC3, ZBED4, ZBED6, ZBTB1, ZBTB16, ZBTB17, ZBTB44, ZBTB46,
ZBTB7B, ZC3H11A, ZC3H11B, ZC3H18, ZCCHC14, ZFC3H1, ZFHX3, ZFP41, ZFTRAF1, ZGPAT, ZMYND10, ZNF266, ZNF276, ZNF358, ZNF362, ZNF446, ZNF467, ZNF511, ZNF561, ZNF562, ZNF592, ZNF598, ZNF607, ZNF618, ZNF646,
ZNF652, ZNF672, ZNF688, ZNF692, ZNF750, ZNF768, ZRSR2, ZRSR2P1, ZSCAN22, ZSCAN29, ZSWIM8, ZSWIM9, ZXDC

Set: PMC10055287-media-2.xlsx-intersection Genes up-UCKL1
Study: PMC10055287
